cellular response to fructose stimulus
Macaca mulatta, Gene Ontology annotations

Any process that results in a change in state or activity of a cell (in terms of movement, secretion, enzyme production, gene expression, etc.) as a result of a fructose stimulus.

Identifier: GO:0071332
Parent terms: is a response to fructose; is a cellular response to hexose stimulus
Aspect: biological process
Evidence codes: IEA electronic annotation

Genes annotated directly (1):
- SLC2A5 (solute carrier family 2 member 5): involved in, IEA
